Organism: Caenorhabditis elegans
Source: TargetScan Worm 6.2
Method: predicted from conserved seed matches in 3' UTRs; 8mer sites are usually the strongest, then 7mer-m8 and 7mer-A1

Predicted targets with a conserved site (208):
aakb-2 abu-14 acp-2 aho-3 aip-1 ajm-1 akap-1 arl-8 atg-18 atg-7 best-24 blos-2 C01G6.4 C02E7.6 C02E7.7 C06G1.1 C15H9.4 C18C4.5 C30B5.2 C34B2.11 C34B4.2 C34D4.4 C50C3.1 C50H2.13 cah-2
car-1 chs-1 clh-1 col-120 col-173 cox-5B cpg-19 cpi-2 cpl-1 cpsf-3 cuc-1 cutl-26 D2005.6 D2024.5 D2092.8 dao-6 dbd-15 dgn-1 dmd-7 dnj-1 dnj-24 dpy-1 dur-1 eat-6 efn-2
elo-3 ensa-1 ent-4 epn-1 F17E5.2 F20D6.10 F23B12.4 F29B9.8 F40A3.1 F41E7.6 F44E7.9 F45D3.4 F45E1.3 F46C5.1 F49C12.12 F56D2.3 F59B10.3 F59B8.1 fbf-1 fcp-1 feh-1 fld-1 frm-3 fut-8 glb-24
gld-1 gpr-158 grd-13 grd-5 grd-8 gsk-3 gsp-1 gtbp-1 H39E23.3 hda-4 hil-1 hmp-1 hrpa-1 hsp-6 idpc-3 idpc-5 ifb-1 igcm-3 ima-3 K01D12.5 K02F3.2 K07H8.2 K10C3.4 kdin-1 kin-36
kpc-1 larp-1 lec-1 let-526 lin-14 lin-23 lron-2 lst-6 M01B12.4 M60.7 mctp-1 mrps-6 mys-1 nhr-1 nhr-3 nhr-31 nhr-71 npl-4.2 npr-28 pan-1 pap-1 par-3 pde-2 pde-3 pde-4
pkc-1 pqn-71 protease psf-3 puf-9 pxf-1 R02E12.5 R02F2.1 R05G9R.1 R08C7.12 R11A5.6 R12E2.6 R12E2.7 raga-1 rfgp-1 ric-7 rig-4 rpl-35A rpn-8 scl-2 sdn-1 sec-16A.1 set-1 skr-21 slc-25A42
slcf-1 sma-1 smp-1 snrp-27 spas-1 spi-2 stam-1 sto-6 T05B4.4 T10B11.6 T11G6.2 T19D12.6 T20B5.2 T20D3.11 T24C4.5 T24C4.9 T28D9.4 tag-321 tag-340 tat-2 tbc-17 tbc-2 tent-5 tmem-24 toc-1
toh-1 tpxl-1 transpeptidase ttr-1 twnk-1 uaf-2 unc-16 unc-27 unc-49 unc-64 usp-4 vab-1 vab-19 vab-9 vep-1 vps-33.2 vps-34 vps-54 vps-60 vrk-1 W05H9.3 xpo-1 Y44A6D.3 Y47D7A.13 Y57E12AR.1
Y69H2.3 Y72A10A.1 Y74C10AL.2 yap-1 yif-1 znf-706 zyg-11 zyg-8

microRNA family (representative): cel-miR-2953
